Gene set: serotonergic neuron(WBbt:0006837)
Species: Caenorhabditis elegans
Database: WormEnrichr library Anatomic Associations WormBase 2018
Set type: genes associated with an anatomical structure

Genes (242):
tyra-2, tsp-17, sdn-1, arr-1, lin-2, mig-10, egl-5, tba-9, cank-26, mec-6, acc-2, dylt-1, cat-1, eor-2, lite-1, ceh-19, ncam-1, inx-19, puf-9, unc-73, Y55D5A.1, cat-4, egl-30, rsbp-1, lin-4,
egl-6, unc-4, egl-21, hlh-3, mgl-1, cho-1, ocr-2, ntr-1, ptc-3, flp-4, goa-1, K07C11.10, egl-44, eel-1, gbas-1, nphp-1, ceh-34, nlp-19, nlp-18, fmi-1, lin-14, nlp-3, tax-6, mau-2, lgc-58,
ife-4, daf-2, npr-5, vang-1, unc-47, madd-2, odr-4, coq-8, mls-2, mab-5, elpc-3, nhr-62, inx-3, pfk-1.1, pdf-2, cca-1, unc-9, unc-14, npr-6, nhr-36, ins-7, nid-1, mbr-1, ser-2, eat-16,
npr-22, zig-3, ceh-14, unc-103, unc-77, ced-3, R102.2, flp-10, nhr-60, unc-53, gcy-18, bas-1, pag-3, nlp-13, gsa-1, ttx-7, scd-2, aho-3, mab-3, mpz-1, gar-2, flp-11, che-7, unc-51, fntb-1,
pdf-1, pxf-1, nlp-15, unc-30, ceh-20, nhr-67, unc-2, efn-2, mom-2, spp-12, plr-1, gpa-10, slt-1, tba-6, mgl-3, abts-1, lin-11, egl-46, nlg-1, nlp-1, glb-5, tbb-4, hlh-14, odr-8, ret-1,
coel-1, ebax-1, src-1, dop-5, ins-18, die-1, ceh-13, ace-2, C34F6.10, tbx-2, mps-2, unc-76, rsy-1, ptps-1, ntc-1, dyf-11, snet-1, sem-4, lgc-53, trak-1, mps-3, gpa-13, nlp-7, aak-2, mig-2,
dkf-1, ntr-2, ags-3, irk-1, elpc-1, egl-43, kcc-2, egl-1, syg-1, unc-17, cam-1, twk-46, mod-5, gfi-1, nck-1, dkf-2, sox-2, nphp-4, unc-5, flp-22, flp-21, ceh-2, cdh-3, gei-8, mgl-2,
rig-6, qdpr-1, vab-2, rep-1, osm-9, egl-47, top-1, srh-142, dpy-14, pnc-1, ulp-4, ari-1.1, igcm-1, ace-4, ins-1, acr-14, flp-19, nra-4, tph-1, dsh-1, nhx-5, poml-1, snf-5, unc-86, csk-1,
lst-1, tmc-1, gpla-1, clh-3, sel-10, osm-3, baz-2, mps-1, kal-1, ace-3, C33A12.4, prkl-1, dhc-3, kvs-1, dop-3, unc-69, arrd-17, grk-2, dyf-3, lgc-55, ttx-3, mapk-15, hst-3.1, nep-1, ncs-1,
rig-3, srab-4, ten-1, ida-1, amx-2, mab-23, eat-4, inx-7, npr-2, tyra-3, lin-39, odr-3, gon-1, ser-4, kin-20, daf-25, dop-6
